Organism: Xenopus laevis
Source: Alliance of Genome Resources disease annotations
Evidence codes: IEA electronic annotation

Associated genes (8):
- cdkn1a.L (cyclin-dependent kinase inhibitor 1A L homeolog): marker via orthology, IEA based on CDKN1A (Hsa)
- cdkn1a.S (cyclin-dependent kinase inhibitor 1A S homeolog): marker via orthology, IEA based on CDKN1A (Hsa)
- lhcgr.S (luteinizing hormone/choriogonadotropin receptor S homeolog): marker via orthology, IEA based on LHCGR (Hsa)
- sgk1.L (serum/glucocorticoid regulated kinase 1 L homeolog): marker via orthology, IEA based on SGK1 (Hsa)
- sgk1.S (serum/glucocorticoid regulated kinase 1 S homeolog): marker via orthology, IEA based on SGK1 (Hsa)
- tp53.L (tumor protein p53 L homeolog): marker via orthology, IEA based on TP53 (Hsa)
- tp53.S (tumor protein p53 S homeolog): marker via orthology, IEA based on TP53 (Hsa)
- xpc.L (xeroderma pigmentosum, complementation group C L homeolog): implicated via orthology, IEA based on XPC (Hsa)

Further genes annotated to more specific terms (3):
bsg.L, brca2.L, bsg.S

Disease: serous cystadenocarcinoma
A cystadenocarcinoma that derives from epithelial cells originating in glandular tissue forming serous lesions.
Identifier: DOID:3114
Synonyms: serous adenocarcinoma; serous carcinoma; serous cystadenocarcinomas; serous papillary cystadenocarcinoma ovary
Parent terms: is a cystadenocarcinoma
Child terms with annotated genes: ovary serous adenocarcinoma (4); endometrial serous adenocarcinoma (1)
